# uterus interstitial leiomyoma

Organism: Homo sapiens
Source: Rat Genome Database disease ontology annotations
Evidence codes: IEP expression pattern

An uterine fibroid that is located within the myometrium.

Genes annotated directly (1):
- BCL2L1 (BCL2 like 1): IEP PMID:16962107

Identifier: DOID:13955
Synonyms: intramural leiomyoma of uterus
Parent terms: is a uterine fibroid
